Organism: Homo sapiens
Source: Enrichr library HuBMAP ASCT plus B augmented w RNAseq Coexpression
Set type: marker genes of a cell type
Resource: https://hubmapconsortium.github.io/ccf-asct-reporter/

Genes (99):
NKG7, GZMB, CD7, CD247, GIMAP5, CD5, TRBV20-1, TRAV13-2, KLRB1, TRAV12-2, UBASH3A, TRBC1, IL2RB, SELL, TNFSF8, TRAV12-3, TRAC, TRAV3, JAML, IL2RG, TRAV9-2, TRAV29DV5, GZMM, TRBV2, CD3D,
TRBV3-1, TRAV8-4, ICOS, SIRPG, GIMAP7, TRAV21, TRAV8-2, TRAV12-1, CD28, CST7, TBC1D10C, SH2D1A, TRBV5-1, TRAF3IP3, FASLG, P2RY10, CD96, PRF1, TRBV27, TRBV6-1, ZAP70, GZMH, CD3G, TRAV8-6, CD52,
SIT1, TRBV7-9, PTPRCAP, CD3E, THEMIS, TRGV10, CD48, TRBV4-1, CD40LG, TRBV9, CTLA4, TRBV7-8, TRAT1, TRAV26-1, TRBC2, LTB, DOK2, TRAV19, CD2, GPR171, TIGIT, TRBV7-2, TRBV18, TRBV6-2, TRAV14DV4,
CD6, TRAV17, ITGAL, TRBV5-4, TRBV6-5, GNLY, TRBV5-6, TBX21, GPR174, TAGAP, CXCR3, ITK, TRGC2, TRBV29-1, GZMK, PYHIN1, GZMA, LCK, TRAV4, GRAP2, TRBV19, CD8B, TRAV13-1, TRAV8-3

Gene set: Cd8+ T Cell (id:107)
